Organism: Homo sapiens
Source: BloodGen3 blood transcription modules
Method: co-expression across 16 blood transcriptome conditions

Genes (28):
- TXNDC12 (thioredoxin domain containing 12)
- GIGYF2 (GRB10 interacting GYF protein 2)
- VAMP4 (vesicle associated membrane protein 4)
- LOC388474
- LOC728772
- LOC554203
- PABPC1 (poly(A) binding protein cytoplasmic 1)
- KLHL7 (kelch like family member 7)
- LOC730316
- CREB3L2 (cAMP responsive element binding protein 3 like 2)
- EIF4ENIF1 (eukaryotic translation initiation factor 4E nuclear import factor 1)
- ZNF518A (zinc finger protein 518A)
- DMTF1 (cyclin D binding myb like transcription factor 1)
- TCFL5 (transcription factor like 5)
- LONP2 (lon peptidase 2, peroxisomal)
- LTN1 (listerin E3 ubiquitin protein ligase 1)
- FNBP1 (formin binding protein 1)
- PHF20 (PHD finger protein 20)
- ZNF398 (zinc finger protein 398)
- ARHGEF18 (Rho/Rac guanine nucleotide exchange factor 18)
- HS.371609
- CYTH1 (cytohesin 1)
- SCAF8 (SR-related CTD associated factor 8)
- PTBP1 (polypyrimidine tract binding protein 1)
- RHBDD1 (rhomboid domain containing 1)
- FAM76B (family with sequence similarity 76 member B)
- DARS1 (aspartyl-tRNA synthetase 1)
- LYPLAL1 (lysophospholipase like 1)

Module: M15.44 Protein modification
Module aggregate: A3
